Organism: Mus musculus
Source: MSigDB 2026.2.Mm, Mammalian Phenotype Ontology

Members (57):
Acsl5, Adamts1, Adgrl4, Adig, Atp1b1, Awat2, Cd109, Cd36, Cdh26, Clec5a, Col4a1, Csmd3, Dnase1l2, Dzank1, Eef1d, Eif4ebp3, Evc2, Fbln1, Fbxo41, Fzd4, Grip1, Hacd3, Il18, Ino80c, Inpp5e,
Kctd1, Kdm3a, Kirrel1, Lrsam1, Lyplal1, M6pr, Map3k9, Msi2, Neurl4, Nhlh2, Nsg1, Pdgfrb, Pfkfb4, Pld4, Plg, Polb, Prrc2b, Rabl2, Rbp4, Ryk, Sh3pxd2b, Tbx3, Tmem145, Tmem163, Tspan12,
Ube3b, Vcan, Vegfa, Vstm2a, Ypel3, Zbtb20, Zhx3

Gene set: MP_EYE_HEMORRHAGE
bleeding into the eye
Exact source: MP:0006203
